# Delta24(24-1) sterol reductase activity

Organism: Xenopus tropicalis
Source: Gene Ontology annotations
Aspect: molecular function
Evidence codes: IBA biological aspect of ancestor

Catalysis of the reaction: ergosterol + NADP+ = ergosta-5,7,22,24(24(1))-tetraen-3beta-ol + H+ + NADPH.

Genes annotated directly (1):
- dhcr24 (24-dehydrocholesterol reductase): enables, IBA

Identifier: GO:0000246
Synonyms: D24(24-1)-sterol reductase activity; sterol delta-24(28) methylene reductase activity; sterol delta-24(28) reductase activity
Parent terms: is a oxidoreductase activity, acting on the CH-CH group of donors, NAD or NADP as acceptor
